Gene list: choriomeningitis
Species: Homo sapiens
Database: Harmonizome dataset GeneRIF Biological Term Annotations
Set type: biological term
Association: gene-biological term associations from literature-supported statements describing functions of genes
Measurement: association by literature curation

Genes (10):
- DGKZ (diacylglycerol kinase zeta)
- DAG1 (dystroglycan 1)
- CXCR3 (C-X-C motif chemokine receptor 3)
- DGKA (diacylglycerol kinase alpha)
- KRT1 (keratin 1)
- STAT3 (signal transducer and activator of transcription 3)
- CD86 (CD86 molecule)
- CCR5 (C-C motif chemokine receptor 5)
- CD80 (CD80 molecule)
- IFNGR1 (interferon gamma receptor 1)
